Organism: Homo sapiens
Source: Harmonizome dataset HMDB Metabolites of Enzymes
Set type: metabolite
Association: protein-metabolite associations by manual literature curation
Measurement: association by literature curation

Genes (34):
LPL PNPLA4 MTTP MOGAT1 LIPC APOA1 LIPE DGAT2 CETP MGLL APOC3 PNPLA3 MOGAT2 CD36 APOA5 CEL LIPG LIPA CPT1B PNLIPRP2 CPT1A DGAT1 APOE MOGAT3 P4HB
CPT2 APOB CES1 LIPF APOA4 PLB1 PNLIPRP1 PNLIP SLC27A1

Gene list: TG(18:2(9Z,12Z)/20:2n6/20:2n6)
Link: http://www.hmdb.ca/metabolites/HMDB52653
